Organism: Homo sapiens
Source: Human Phenotype Ontology gene annotations

Genes with this phenotype in their diseases (21):
- ASAH1 (N-acylsphingosine amidohydrolase 1): Farber disease (ORPHA:333, frequent); Farber lipogranulomatosis (OMIM:228000)
- LAMB3 (laminin subunit beta 3): Severe generalized junctional epidermolysis bullosa (ORPHA:79404, occasional)
- RTL1 (retrotransposon Gag like 1): Kagami-Ogata syndrome due to paternal uniparental disomy of chromosome 14 (ORPHA:96334, occasional)
- KRT5 (keratin 5): epidermolysis bullosa simplex 1A, generalized severe (OMIM:131760, 1/1)
- LAMC2 (laminin subunit gamma 2): Severe generalized junctional epidermolysis bullosa (ORPHA:79404, occasional)
- MEG3 (maternally expressed 3): Kagami-Ogata syndrome due to paternal uniparental disomy of chromosome 14 (ORPHA:96334, occasional)
- KRT14 (keratin 14): epidermolysis bullosa simplex 1A, generalized severe (OMIM:131760, 1/1)
- FOXE1 (forkhead box E1): Athyreosis (ORPHA:95713, frequent)
- PAX8 (paired box 8): hypothyroidism, congenital, nongoitrous, 2 (OMIM:218700); Athyreosis (ORPHA:95713, frequent)
- NKX2-5 (NK2 homeobox 5): Athyreosis (ORPHA:95713, frequent)
- NSD1 (nuclear receptor binding SET domain protein 1): Sotos syndrome (OMIM:117550, 1/1)
- DLK1 (delta like non-canonical Notch ligand 1): Kagami-Ogata syndrome due to paternal uniparental disomy of chromosome 14 (ORPHA:96334, occasional)
- EZH2 (enhancer of zeste 2 polycomb repressive complex 2 subunit): Weaver syndrome (OMIM:277590, 3/3)
- DUOX2 (dual oxidase 2): Genetic transient congenital hypothyroidism (ORPHA:226316, occasional)
- TSHB (thyroid stimulating hormone subunit beta): isolated thyroid-stimulating hormone deficiency (OMIM:275100, 2/3); Isolated thyroid-stimulating hormone deficiency (ORPHA:90674, frequent)
- PIGN (phosphatidylinositol glycan anchor biosynthesis class N): Multiple congenital anomalies-hypotonia-seizures syndrome (ORPHA:280633, frequent)
- LTBP4 (latent transforming growth factor beta binding protein 4): cutis laxa with severe pulmonary, gastrointestinal and urinary anomalies (OMIM:613177, 1/4)
- LAMA3 (laminin subunit alpha 3): Severe generalized junctional epidermolysis bullosa (ORPHA:79404, occasional); laryngo-onycho-cutaneous syndrome (OMIM:245660, 6/6)
- SLC26A4 (solute carrier family 26 member 4): Athyreosis (ORPHA:95713, frequent)
- NKX2-1 (NK2 homeobox 1): Athyreosis (ORPHA:95713, frequent)
- TSHR (thyroid stimulating hormone receptor): Athyreosis (ORPHA:95713, frequent)

Phenotype: Hoarse cry
Identifier: HP:0001615
Parent terms: is a Hoarse voice
